# PMC10354703-Table1.XLSX-Sheet1-common Up-Regulated Genes

Organism: Homo sapiens
Source: Enrichr library Rummagene signatures
Set type: gene sets mined from supplementary tables of open-access papers
Resource: https://rummagene.com/

Labelled up (120):
ABCC2, ACAN, ACKR2, ADGRL1, ADRA1A, AOC3, AQP3, ARHGEF10, ARHGEF5, ARMC9, ASPN, BCL11A, BMP7, C1QTNF1, C5, C7, CAPN5, CBR3, CCN3, CCN5, CCND2, CD248, CDON, COBLL1, COL10A1,
COL1A2, COL8A2, CP, CSRNP3, CST6, DDB2, DDR2, DKK3, DNASE1, DOK4, DZIP1, EFHC2, EGFR, ESRP2, FBXL2, FCER2, FEZ1, FMOD, FOXC1, FOXC2, FUS, GFPT2, GJC2, GLI2, GLT8D2,
GNB1L, GPR153, GPR176, GRIN2A, IL1R1, ITGA8, KIRREL1, KLF7, LAMA3, LDOC1, LFNG, LMO3, MAP1A, MAP2, MCAM, MGP, MID1, MYO3A, MYO6, NFATC4, NHEJ1, NRXN1, NTN1, ONECUT2, OPCML,
PAK3, PAMR1, PCDH7, PCOLCE, PDE1A, PDE8A, PHYHIP, PLEKHA2, PLEKHG6, PLTP, PPL, PRELID3A, PRELP, PRRX2, PTGDR, PTPRF, RARG, RDH16, RGS11, RND2, ROBO3, SCARA3, SLC7A6, SNCAIP, SORBS2,
SPATA6, SPINK5, SRGAP2, SULF1, SYTL2, TBL1X, TBL1Y, TGFBR3, TYRO3, UCN, UST, VAV2, WNT10B, WNT3, XPNPEP2, ZNF107, ZNF208, ZNF729, ZNF91, ZNF99

Study: PMC10354703
